GO term: small ribosomal subunit
Species: Bos taurus
Database: Gene Ontology annotations
Description: The smaller of the two subunits of a ribosome.
Identifier: GO:0015935
Synonyms: ribosomal small subunit
Parent terms: is a ribosomal subunit
Child terms with annotated genes: organellar small ribosomal subunit (32); cytosolic small ribosomal subunit (66)
Aspect: cellular component
Evidence codes: IBA biological aspect of ancestor; IEA electronic annotation; ISS sequence or structural similarity

Genes annotated directly (1):
- RPS18 (ribosomal protein S18): part of, ISS; IBA

Genes annotated directly: part of, IEA (17):
- MRPS2 (mitochondrial ribosomal protein S2)
- DAP3 (death associated protein 3)
- RPS9 (ribosomal protein S9)
- A0ABI0NP59
- LOC100336029 (small ribosomal subunit protein uS12)
- RPS23 (ribosomal protein S23)
- E1B8G4
- RPS5 (ribosomal protein S5)
- RPS20 (ribosomal protein S20)
- RPSA (ribosomal protein SA)
- A0ABI0NU00
- MRPS12 (mitochondrial ribosomal protein S12)
- RPS3 (ribosomal protein S3)
- E1BEQ3
- RPS2 (ribosomal protein S2)
- A0A3Q1MN57
- RPS15 (ribosomal protein S15)

Further genes annotated to more specific terms (82):
- A0A0A0MPA4
- A0A3Q1LNR2
- A0A3Q1LNV2
- A0A3Q1LQD0
- A0A3Q1LRX4
- A0A3Q1LS99
- A0A3Q1LX62
- A0A3Q1LZ14
- A0A3Q1MB96
- A0A3Q1MFH1
- A0A3Q1MP79
- A0A3Q1MTI8
- A0ABI0NNG6
- DHX29 (DExH-box helicase 29)
- E1B7A8
- E1BAT6
- E1BF33
- E1BGR6
- E1BGR7
- E1BHA5
- E1BLY1
- F1MJH2
- F1MR01
- F1MUM6
- FAU (FAU ubiquitin like and ribosomal protein S30 fusion)
- G3N0K3
- G3N206
- G3N267
- LARP4 (La ribonucleoprotein 4)
- LOC101906914 (small ribosomal subunit protein uS8-like)
- LOC107132672 (small ribosomal subunit protein eS26-like)
- LOC511302 (small ribosomal subunit protein eS12)
- LOC619131 (small ribosomal subunit protein uS8)
- METTL17 (methyltransferase like 17)
- MRPL42 (mitochondrial ribosomal protein L42)
- MRPS10 (mitochondrial ribosomal protein S10)
- MRPS11 (mitochondrial ribosomal protein S11)
- MRPS14 (mitochondrial ribosomal protein S14)
- MRPS15 (mitochondrial ribosomal protein S15)
- MRPS16 (mitochondrial ribosomal protein S16)
- MRPS17 (mitochondrial ribosomal protein S17)
- MRPS18A (mitochondrial ribosomal protein S18A)
- MRPS18B (mitochondrial ribosomal protein S18B)
- MRPS18C (mitochondrial ribosomal protein S18C)
- MRPS21 (mitochondrial ribosomal protein S21)
- MRPS22 (mitochondrial ribosomal protein S22)
- MRPS23 (mitochondrial ribosomal protein S23)
- MRPS24 (mitochondrial ribosomal protein S24)
- MRPS25 (mitochondrial ribosomal protein S25)
- MRPS26 (mitochondrial ribosomal protein S26)
- MRPS27 (mitochondrial ribosomal protein S27)
- MRPS28 (mitochondrial ribosomal protein S28)
- MRPS31 (mitochondrial ribosomal protein S31)
- MRPS33 (mitochondrial ribosomal protein S33)
- MRPS34 (mitochondrial ribosomal protein S34)
- MRPS35 (mitochondrial ribosomal protein S35)
- MRPS5 (mitochondrial ribosomal protein S5)
- MRPS6 (mitochondrial ribosomal protein S6)
- MRPS7 (mitochondrial ribosomal protein S7)
- MRPS9 (mitochondrial ribosomal protein S9)
- RPS10 (ribosomal protein S10)
- RPS11 (ribosomal protein S11)
- RPS12 (ribosomal protein S12)
- RPS13 (ribosomal protein S13)
- RPS14 (ribosomal protein S14)
- RPS15A (ribosomal protein S15a)
- RPS16 (ribosomal protein S16)
- RPS17 (ribosomal protein S17)
- RPS19 (ribosomal protein S19)
- RPS21 (ribosomal protein S21)
- RPS24 (ribosomal protein S24)
- RPS25 (ribosomal protein S25)
- RPS26 (ribosomal protein S26)
- RPS27 (ribosomal protein S27)
- RPS27L (ribosomal protein S27 like)
- RPS28 (ribosomal protein S28)
- RPS29 (ribosomal protein S29)
- RPS3A (ribosomal protein S3A)
- RPS4X (ribosomal protein S4 X-linked)
- RPS6 (ribosomal protein S6)
- RPS7 (ribosomal protein S7)
- RPS8 (ribosomal protein S8)
